glucocorticoid receptor binding
Homo sapiens, Harmonizome dataset GO Molecular Function Annotations

Interacting selectively and non-covalently with a glucocorticoid receptor. (Gene Ontology, GO_0035259)

Link: http://amigo.geneontology.org/amigo/term/GO:0035259
Set type: molecular function
Association: gene-molecular function associations from curated gene annotations
Measurement: association by literature curation

Genes (9):
- CEBPB (CCAAT enhancer binding protein beta)
- ETS2 (ETS proto-oncogene 2, transcription factor)
- FKBP4 (FKBP prolyl isomerase 4)
- FLT3 (fms related receptor tyrosine kinase 3)
- GRIP1 (glutamate receptor interacting protein 1)
- NRIP1 (nuclear receptor interacting protein 1)
- STAT3 (signal transducer and activator of transcription 3)
- STAT5B (signal transducer and activator of transcription 5B)
- YWHAH (tyrosine 3-monooxygenase/tryptophan 5-monooxygenase activation protein eta)
